Hexim1 (hexamethylene bis-acetamide inducible 1)
Mus musculus, RegNetwork

Targets (4):
Ccnt1, Cdk9, Larp7, Npm1
